PD128997
Homo sapiens, Probes & Drugs

Targets (5):
- GSK3B (glycogen synthase kinase 3 beta): biochemical pActivity 5.32
- PRKCA (protein kinase C alpha): biochemical pActivity 6.21
- PRKCB (protein kinase C beta): biochemical pActivity 7.25; cellular pActivity 6.2
- PRKCD (protein kinase C delta): biochemical pActivity 5.82
- PRKCG (protein kinase C gamma): biochemical pActivity 6.15
